endopeptidase activity
Canis lupus familiaris, Gene Ontology annotations

Catalysis of the hydrolysis of internal, alpha-peptide bonds in a polypeptide chain.

Identifier: GO:0004175
Parent terms: is a peptidase activity
Child terms with annotated genes: aspartic-type endopeptidase activity (27); cysteine-type endopeptidase activity (69); metalloendopeptidase activity (117); serine-type endopeptidase activity (160); threonine-type endopeptidase activity (9); signal peptidase activity (4); oligopeptidase activity (1)
Aspect: molecular function
Further genes annotated only to more specific terms: 326
Evidence codes: IBA biological aspect of ancestor; IEA electronic annotation; ISS sequence or structural similarity

Genes annotated directly (8):
- CASP3 (caspase 3): enables, IEA; ISS
- CTSV (cathepsin V): enables, ISS
- F9 (coagulation factor IX): enables, ISS
- JMJD7 (jumonji domain containing 7): enables, IBA; IEA
- MALT1 (MALT1 paracaspase): enables, IBA; IEA
- NCSTN (nicastrin): contributes to, IEA
- PLG (plasminogen): enables, IBA; IEA
- TPP1 (tripeptidyl peptidase 1): enables, IBA; IEA; ISS PMID:14609438

Genes annotated directly: enables, IEA (41):
- TRABD2B (TraB domain containing 2B)
- MMP14 (matrix metallopeptidase 14)
- MMP7 (matrix metallopeptidase 7)
- PCSK5 (proprotein convertase subtilisin/kexin type 5)
- ACE2 (angiotensin converting enzyme 2)
- F2 (coagulation factor II, thrombin)
- IMMP2L (inner mitochondrial membrane peptidase subunit 2)
- ADAMTS9 (ADAM metallopeptidase with thrombospondin type 1 motif 9)
- KDM8 (lysine demethylase 8)
- TRABD2A (TraB domain containing 2A)
- PCSK6 (proprotein convertase subtilisin/kexin type 6)
- FURIN (furin, paired basic amino acid cleaving enzyme)
- RCE1 (Ras converting CAAX endopeptidase 1)
- MMP9 (matrix metallopeptidase 9)
- ADAMTS5 (ADAM metallopeptidase with thrombospondin type 1 motif 5)
- REN (renin)
- HTRA4 (HtrA serine peptidase 4)
- ZMPSTE24 (zinc metallopeptidase STE24)
- CTSH (cathepsin H)
- MMP8 (matrix metallopeptidase 8)
- ATG4B (autophagy related 4B cysteine peptidase)
- MMP13 (matrix metallopeptidase 13)
- MMP1 (matrix metallopeptidase 1)
- NAPSA (napsin A aspartic peptidase)
- CTSD (cathepsin D)
- ACE (angiotensin I converting enzyme)
- HTRA3 (HtrA serine peptidase 3)
- ADAMTS20 (ADAM metallopeptidase with thrombospondin type 1 motif 20)
- ADAM10 (ADAM metallopeptidase domain 10)
- PSEN1 (presenilin 1)
- PSEN2 (presenilin 2)
- FAP (fibroblast activation protein alpha)
- PAPPA (pappalysin 1)
- CLPP (caseinolytic mitochondrial matrix peptidase proteolytic subunit)
- MMEL1 (membrane metalloendopeptidase like 1)
- MMP3 (matrix metallopeptidase 3 (stromelysin 1, progelatinase))
- MMP2 (matrix metallopeptidase 2)
- IDE (insulin degrading enzyme)
- PCSK1 (proprotein convertase subtilisin/kexin type 1)
- PARL (presenilin associated rhomboid like)
- ADAMTS13 (ADAM metallopeptidase with thrombospondin type 1 motif 13)

Genes annotated directly: enables, IBA (6):
- PIK3IP1 (phosphoinositide-3-kinase interacting protein 1)
- PSMB10 (proteasome 20S subunit beta 10)
- PSMB5 (proteasome 20S subunit beta 5)
- PSMB6 (proteasome 20S subunit beta 6)
- PSMB7 (proteasome 20S subunit beta 7)
- PSMB8 (proteasome 20S subunit beta 8)

Shown not to apply (2):
- MST1 (macrophage stimulating 1): enables, IBA
- HGF (hepatocyte growth factor): enables, IBA
